HECTD2 (Homo sapiens): relations recorded in curated interaction databases

HECTD2 interacts with ACKR3 (IntAct/BioGRID) [PMID 26496610]; BTG3 (IntAct) [PMID 35914814]; CALR (IntAct/BioGRID) [PMID 30021884]; ELAVL1 (BioGRID) [PMID 19322201]; HSPA8 (BioGRID) [PMID 33961781]; PIAS1 (BioGRID) [PMID 26157031]; RNF166 (IntAct/BioGRID) [PMID 26186194, 28514442]; UBE2L3 (BioGRID) [PMID 29643511].